Organism: Homo sapiens
Source: TransmiR v3, ChIP-seq

Level 1: binding at a predicted promoter (8):
- hsa-mir-12136
- hsa-mir-3648-2
- hsa-mir-3978
- hsa-mir-10396a
- hsa-mir-4773-2
- hsa-mir-652
- hsa-mir-3928
- hsa-mir-5584

Level 2: binding at a promoter supported by high-throughput data (10):
- hsa-mir-1254-1
- hsa-mir-140
- hsa-mir-324
- hsa-mir-361
- hsa-mir-3909
- hsa-mir-4647
- hsa-mir-4723
- hsa-mir-611
- hsa-mir-6836
- hsa-mir-6846

Transcription factor: ZNF354B (zinc finger protein 354B)
